Relations of Homo sapiens VMP1 in MSigDB transcription factor motif sets, through Pathway Commons

VMP1 has its expression controlled by E4F1; ELK1; ETS1; GABPA; GABPB1; GABPB2; GCM1; NFE2L1; SP1.